# actomyosin contractile ring actin filament

Organism: Drosophila melanogaster
Source: Gene Ontology annotations
Aspect: cellular component
Evidence codes: IDA direct assay

Any actin filament that is part of a actomyosin contractile ring.

Genes annotated directly (2):
- Graf (GTPase regulator associated with FAK): located in, IDA PMID:33835025
- sqh (spaghetti squash): is active in, IDA PMID:36917931 | located in, IDA PMID:27226317

Identifier: GO:1903144
Synonyms: actin filament of actomyosin contractile ring; actin filament of actomyosin ring; actin filament of CAR; actin filament of contractile actomyosin ring; actin filament of cytokinetic ring
Parent terms: is a actin filament; part of actomyosin contractile ring
